GO term: glycine cleavage complex
Species: Sus scrofa
Database: Gene Ontology annotations
Description: A protein complex that catalyzes the reversible oxidation of glycine. In E. coli, it has four components: dihydrolipoamide dehydrogenase, glycine dehydrogenase (decarboxylating), lipoyl-GcvH-protein and aminomethyltransferase, also known as L, P, H, and T.
Identifier: GO:0005960
Synonyms: glycine cleavage system; glycine decarboxylase complex; glycine dehydrogenase (decarboxylating) complex; glycine synthase complex
Parent terms: is a oxidoreductase complex; is a transferase complex
Aspect: cellular component
Evidence codes: IBA biological aspect of ancestor; IEA electronic annotation

Genes annotated directly (1):
- AMT (aminomethyltransferase): part of, IEA

Genes annotated directly: part of, IEA; IBA (6):
A0A287ABJ1, A0A5G2Q7V0, A0A8W4FFJ1, A0A8W4FFR2, A0A8W4FM77, GCSH
